# dihydroorotase activity

Organism: Caenorhabditis elegans
Source: Gene Ontology annotations
Aspect: molecular function
Evidence codes: IBA biological aspect of ancestor; IEA electronic annotation; ISS sequence or structural similarity

Catalysis of the reaction: (S)-dihydroorotate + H2O = N-carbamoyl-L-aspartate + H+.

Genes annotated directly (1):
- pyr-1 (Glutamine-dependent carbamoyl-phosphate synthase): enables, IEA; ISS; IBA

Identifier: GO:0004151
Parent terms: is a hydrolase activity, acting on carbon-nitrogen (but not peptide) bonds, in cyclic amides
